hemostasis
Mus musculus, Gene Ontology annotations

The stopping of bleeding (loss of body fluid) or the arrest of the circulation to an organ or part.

Identifier: GO:0007599
Parent terms: is a regulation of body fluid levels
Child terms with annotated genes: blood coagulation (126)
Aspect: biological process
Evidence codes: IMP mutant phenotype; ISO sequence orthology; ISS sequence or structural similarity; TAS traceable author statement

Genes annotated directly (6):
- Anxa7 (annexin A7): acts upstream of or within, IMP PMID:12925238
- Gp1ba (glycoprotein 1b, alpha polypeptide): acts upstream of or within, IMP PMID:10706630
- Tspan18 (tetraspanin 18): acts upstream of or within, IMP PMID:30573509
- Tspan32 (tetraspanin 32): acts upstream of or within, IMP PMID:16720835
- Vwf (Von Willebrand factor): acts upstream of or within, TAS PMID:11212329; IMP PMID:9689113 | involved in, ISS; ISO
- Zfp385a (zinc finger protein 385A): acts upstream of or within, IMP PMID:11927637

Further genes annotated to more specific terms (123):
- Adra2a (adrenergic receptor, alpha 2a)
- Adra2b (adrenergic receptor, alpha 2b)
- Adra2c (adrenergic receptor, alpha 2c)
- Angpt1 (angiopoietin 1)
- Angpt2 (angiopoietin 2)
- Angpt4 (angiopoietin 4)
- Angptl1 (angiopoietin-like 1)
- Angptl2 (angiopoietin-like 2)
- Angptl4 (angiopoietin-like 4)
- Angptl6 (angiopoietin-like 6)
- Angptl7 (angiopoietin-like 7)
- Ano6 (anoctamin 6)
- Ap3b1 (adaptor-related protein complex 3, beta 1 subunit)
- Apoh (apolipoprotein H)
- Axl (AXL receptor tyrosine kinase)
- Bloc1s3 (biogenesis of lysosomal organelles complex-1, subunit 3)
- Bloc1s4 (biogenesis of lysosomal organelles complex-1, subunit 4, cappuccino)
- Bloc1s6 (biogenesis of lysosomal organelles complex-1, subunit 6, pallidin)
- C1galt1c1 (C1GALT1-specific chaperone 1)
- Cd40lg (CD40 ligand)
- Cfh (complement component factor h)
- Cfhr1 (complement factor H-related 1)
- Cfhr2 (complement factor H-related 2)
- Cfhr4 (complement factor H-related 4)
- Comp (cartilage oligomeric matrix protein)
- Ctsg (cathepsin G)
- Dtnbp1 (dystrobrevin binding protein 1)
- Entpd1 (ectonucleoside triphosphate diphosphohydrolase 1)
- Entpd2 (ectonucleoside triphosphate diphosphohydrolase 2)
- Evl (Ena-vasodilator stimulated phosphoprotein)
- F10 (coagulation factor X)
- F11 (coagulation factor XI)
- F12 (coagulation factor XII (Hageman factor))
- F13a1 (coagulation factor XIII, A1 subunit)
- F13b (coagulation factor XIII, beta subunit)
- F2 (coagulation factor II)
- F2r (coagulation factor II thrombin receptor)
- F2rl1 (F2R like trypsin receptor 1)
- F2rl2 (coagulation factor II thrombin receptor like 2)
- F2rl3 (F2R like thrombin or trypsin receptor 3)
- F3 (coagulation factor III, tissue factor)
- F5 (coagulation factor V)
- F7 (coagulation factor VII)
- F8 (coagulation factor VIII)
- F9 (coagulation factor IX)
- Fbln1 (fibulin 1)
- Fermt3 (fermitin family member 3)
- Fga (fibrinogen alpha chain)
- Fgb (fibrinogen beta chain)
- Fgg (fibrinogen gamma chain)
- Fgl1 (fibrinogen-like protein 1)
- Fgl2 (fibrinogen-like protein 2)
- Flna (filamin, alpha)
- Fn1 (fibronectin 1)
- Fzd6 (frizzled class receptor 6)
- Gas6 (growth arrest specific 6)
- Gata1 (GATA binding protein 1)
- Gla (galactosidase, alpha)
- Gna13 (guanine nucleotide binding protein, alpha 13)
- Gnas (GNAS complex locus)
- Gp1bb (glycoprotein Ib, beta polypeptide)
- Gp5 (glycoprotein 5 platelet)
- Gp6 (glycoprotein 6 platelet)
- Gp9 (glycoprotein 9 platelet)
- Hgfac (hepatocyte growth factor activator)
- Hnf4a (hepatic nuclear factor 4, alpha)
- Hps1 (HPS1, biogenesis of lysosomal organelles complex 3 subunit 1)
- Hps4 (HPS4, biogenesis of lysosomal organelles complex 3 subunit 2)
- Hps5 (HPS5, biogenesis of lysosomal organelles complex 2 subunit 2)
- Hps6 (HPS6, biogenesis of lysosomal organelles complex 2 subunit 3)
- Hrg (histidine-rich glycoprotein)
- Itgb3 (integrin beta 3)
- Itpr3 (inositol 1,4,5-triphosphate receptor 3)
- Klkb1 (kallikrein B, plasma 1)
- Lilrb4a (leukocyte immunoglobulin-like receptor, subfamily B, member 4A)
- Lnpk (lunapark, ER junction formation factor)
- Lyst (lysosomal trafficking regulator)
- Mertk (MER proto-oncogene tyrosine kinase)
- Mmrn1 (multimerin 1)
- Mpig6b (megakaryocyte and platelet inhibitory receptor G6b)
- Nbeal2 (neurobeachin-like 2)
- P2rx1 (purinergic receptor P2X, ligand-gated ion channel, 1)
- P2ry1 (purinergic receptor P2Y, G-protein coupled 1)
- P2ry12 (purinergic receptor P2Y, G-protein coupled 12)
- Papss2 (3'-phosphoadenosine 5'-phosphosulfate synthase 2)
- Pdgfra (platelet derived growth factor receptor, alpha polypeptide)
- Pdia2 (protein disulfide isomerase associated 2)
- Pdia3 (protein disulfide isomerase associated 3)
- Pdia4 (protein disulfide isomerase associated 4)
- Pdia6 (protein disulfide isomerase associated 6)
- Pear1 (platelet endothelial aggregation receptor 1)
- Pf4 (platelet factor 4)
- Pik3cb (phosphatidylinositol-4,5-bisphosphate 3-kinase catalytic subunit beta)
- Pip5k1c (phosphatidylinositol-4-phosphate 5-kinase, type 1 gamma)
- Plek (pleckstrin)
- Plg (plasminogen)
- Ppia (peptidylprolyl isomerase A)
- Proc (protein C)
- Proz (protein Z, vitamin K-dependent plasma glycoprotein)
- Ptpn6 (protein tyrosine phosphatase, non-receptor type 6)
- Ptprj (protein tyrosine phosphatase receptor type J)
- Rab27a (RAB27A, member RAS oncogene family)
- Rap2b (RAP2B, member of RAS oncogene family)
- Rasa3 (RAS p21 protein activator 3)
- Serpina10 (serine (or cysteine) peptidase inhibitor, clade A (alpha-1 antiproteinase, antitrypsin), member 10)
- Serpind1 (serine (or cysteine) peptidase inhibitor, clade D, member 1)
- Serpine2 (serine (or cysteine) peptidase inhibitor, clade E, member 2)
- Shh (sonic hedgehog signaling molecule)
- Slc4a1 (solute carrier family 4 (anion exchanger), member 1)
- Slc6a4 (solute carrier family 6 (neurotransmitter transporter, serotonin), member 4)
- Slc7a11 (solute carrier family 7 (cationic amino acid transporter, y+ system), member 11)
- Srf (serum response factor)
- Stxbp1 (syntaxin binding protein 1)
- Stxbp3 (syntaxin binding protein 3)
- Thbd (thrombomodulin)
- Thbs1 (thrombospondin 1)
- Treml1 (triggering receptor expressed on myeloid cells-like 1)
- Tspan9 (tetraspanin 9)
- Tubb1 (tubulin, beta 1 class VI)
- Tyro3 (TYRO3 protein tyrosine kinase 3)
- Ubash3b (ubiquitin associated and SH3 domain containing, B)
- Vkorc1 (vitamin K epoxide reductase complex, subunit 1)
- Wnt3a (WNT family member 3A)
